pyrimidine- and adenosine-specific:sodium symporter activity
Canis lupus familiaris, Gene Ontology annotations

Enables the transfer of a solute or solutes from one side of a membrane to the other according to the reaction: (pyrimidine nucleoside or adenosine)(out) + Na+(out) = (pyrimidine nucleoside or adenosine)(in) + Na+(in).

Identifier: GO:0015389
Parent terms: is a purine nucleobase transmembrane transporter activity; is a pyrimidine nucleobase transmembrane transporter activity; is a nucleoside:sodium symporter activity; is a nucleobase:monoatomic cation symporter activity
Aspect: molecular function
Evidence codes: IBA biological aspect of ancestor; IEA electronic annotation

Genes annotated directly (4):
- A0A8I3MH62: enables, IEA
- A0A8I3MH80: enables, IEA
- SLC28A3 (solute carrier family 28 member 3): enables, IBA; IEA
- SLC29A1 (solute carrier family 29 member 1): enables, IEA
